Gene set: GOBP_PHOSPHATIDYLINOSITOL_CATABOLIC_PROCESS
Species: Mus musculus
Database: MSigDB 2026.2.Mm, GO biological process
Description: phosphatidylinositol catabolic process
Exact source: GO:0031161

Members (5):
Inpp5f, Plcb1, Plcb3, Plcg1, Synj1
